ARRDC4
Homo sapiens, miEAA, NPInter mature

microRNAs (68):
- hsa-miR-15a-3p
- hsa-miR-23b-3p
- hsa-miR-4323
- hsa-miR-122-3p
- hsa-miR-4318
- hsa-miR-4307
- hsa-miR-130a-3p
- hsa-miR-15b-3p
- hsa-miR-19b-1-5p
- hsa-miR-145-3p
- hsa-miR-19b-2-5p
- hsa-miR-30a-3p
- hsa-miR-3127-5p
- hsa-miR-424-3p
- hsa-miR-513a-3p
- hsa-miR-1271-5p
- hsa-miR-147b-3p
- hsa-miR-221-3p
- hsa-miR-548o-3p
- hsa-miR-561-3p
- hsa-miR-20a-3p
- hsa-miR-541-3p
- hsa-miR-222-3p
- hsa-miR-150-3p
- hsa-miR-557
- hsa-miR-651-5p
- hsa-miR-4282
- hsa-miR-1290
- hsa-miR-324-3p
- hsa-miR-181c-3p
- hsa-miR-2113
- hsa-miR-30c-1-3p
- hsa-miR-19a-3p
- hsa-miR-25-3p
- hsa-miR-1266-5p
- hsa-miR-412-3p
- hsa-miR-3128
- hsa-miR-3163
- hsa-miR-16-1-3p
- hsa-miR-4262
- hsa-miR-510-5p
- hsa-miR-194-5p
- hsa-miR-656-3p
- hsa-miR-519e-3p
- hsa-miR-515-3p
- hsa-miR-617
- hsa-miR-548p
- hsa-miR-544a
- hsa-miR-425-3p
- hsa-miR-376a-5p
- hsa-miR-4328
- hsa-miR-646
- hsa-miR-30d-3p
- hsa-miR-30b-3p
- hsa-miR-885-3p
- hsa-miR-3164
- hsa-miR-507
- hsa-miR-96-3p
- hsa-miR-744-3p
- hsa-miR-181d-5p
- hsa-miR-186-3p
- hsa-miR-195-3p
- hsa-miR-181a-3p
- hsa-miR-23a-3p
- hsa-miR-497-3p
- hsa-miR-30e-3p
- hsa-miR-1323
- hsa-miR-181b-5p
